small ribosomal subunit
Candida dubliniensis CD36, Gene Ontology annotations

The smaller of the two subunits of a ribosome.

Identifier: GO:0015935
Synonyms: ribosomal small subunit
Parent terms: is a ribosomal subunit
Aspect: cellular component
Evidence codes: IEA electronic annotation

Genes annotated directly: part of, IEA (12):
CD36_05740, CD36_25590, CD36_29450, CD36_64240, RPS15, RPS20, RPS21, RPS23A, RPS3, RPS5, RPS9B, YST1
